Organism: Candida parapsilosis CDC317
Source: Gene Ontology annotations
Aspect: biological process
Evidence codes: IEA electronic annotation

Genes annotated directly (2):
- RNR1 (ribonucleotide-diphosphate reductase subunit): acts upstream of or within, IEA
- RNR21 (ribonucleotide-diphosphate reductase subunit): acts upstream of or within, IEA

GO term: dCDP biosynthetic process
The chemical reactions and pathways resulting in the formation of dCDP, deoxycytidine 5'-diphosphate.
Identifier: GO:0006240
Synonyms: dCDP anabolism; dCDP biosynthesis; dCDP formation; dCDP synthesis
Parent terms: is a deoxyribonucleoside diphosphate biosynthetic process; is a pyrimidine deoxyribonucleoside diphosphate biosynthetic process; is a pyrimidine deoxyribonucleotide biosynthetic process; is a dCDP metabolic process
